Organism: Homo sapiens
Source: Harmonizome dataset NURSA Protein Complexes
Set type: protein complex
Association: protein-protein complex associations by identification of protein in complex recovered using IP-MS
Measurement: protein complex by immuno-precipitation followed by mass spectrometry

Genes (157):
ACTB, ACTC1, ACTG1, ARID2, AURKA, AURKC, BARD1, BRCA1, C4B, CASP8AP2, CCAR2, CEP192, CEP97, CLCF1, CSTA, DCD, DDB1, DDX21, DDX5, DDX50, DHX9, DKC1, DSP, DYNC1H1, EEF1A1,
EEF1A2, EIF4A2, EIF5B, ENO3, EPB42, EPRS1, FHL3, FLG2, GON4L, GTF2I, H1-1, H1-3, H2AC7, H2AC8, HDDC2, HNRNPD, HNRNPK, HNRNPM, HNRNPU, HRNR, HSP90AA1, HSP90AB1, HSP90B1, HSPA1B, HSPA1L,
HSPA2, HSPA5, HSPA6, HSPA8, HSPB1, IARS1, IQGAP1, JUP, KARS1, KDM1A, KIF11, KIF23, KPNB1, LDHA, LLGL1, LMNA, LMO7, LOC100132686, LRRC10, MAD1L1, MAGED2, MATR3, MDC1, MKI67, MTREX,
MYH9, NDRG1, NES, NOP2, NPAT, NPM1, NT5DC2, NUCLEOLIN, NUMA1, PARP1, PBRM1, PCBP2, PGM2L1, PLPPR4, PPP6C, PPP6R2, PPP6R3, PRDX1, PRDX2, RACGAP1, RBBP4, RBBP7, RBMXL1, ROBO1, RPL11,
RPL12, RPL13, RPL13A, RPL14, RPL18, RPL18A, RPL21, RPL26L1, RPL29, RPL3, RPL34, RPL35, RPL4, RPL6, RPL7, RPL7A, RPL8, RPLP0, RPLP1, RPLP2, RPS23, RPS25, RPS27A, RPS3, RPS4X,
RPS6, RPS7, RPS8, RUVBL1, SEC16A, SLC19A3, SMARCC1, SMARCC2, SMARCE1, SRP14, SRPK1, SYTL2, TARS3, TFG, TOP2A, TOP2B, TP53BP1, TPX2, TRIP13, TRMT1L, TUBA1B, TUBA3E, TUBB, TUBB2A, TUBB4B,
TUBB6, U2AF2, UBQLN1, UGT1A3, USP28, USP38, VIM

Set: BL469 (AURKA)
